Compound: AMILORIDE
Species: Homo sapiens
Database: DSigDB
Evidence: approved drug, ChEMBL activity

Targets (2):
- HSD17B10 (hydroxysteroid 17-beta dehydrogenase 10): Potency 31622.8 nM
- EHMT2 (euchromatic histone lysine methyltransferase 2): Potency 33587.5 nM
